accumulated germline cell corpses WBPhenotype:0001180
Caenorhabditis elegans, WormEnrichr library RNAi Phenotypes WormBase 2018

Set type: genes associated with a phenotype

Genes (244):
acs-1 agef-1 aha-1 air-1 akt-1 algn-2 ani-2 apa-2 apb-1 apn-1 apx-1 arg-1 arp-11 asb-1 atad-3 atp-1 atp-3 atp-4 bub-1 C01B9.1 C11E4.6 C14C11.4 C36A4.4 C56A3.8 cap-1
car-1 cars-1 cbp-1 ccm-3 cct-1 cct-5 cct-6 cct-7 ccz-1 cdc-26 ced-1 ced-10 ced-4 ced-9 cgh-1 chc-1 clec-207 clec-208 clic-1 cogc-2 copd-1 cpb-3 cul-1 cwf-19L2 cyk-4
cyk-7 daf-16 daf-2 dhc-3 dlc-1 dpy-23 dut-1 dyn-1 efr-3 egg-1 emc-2 epi-1 erfa-3 erm-1 etc-1 etr-1 F01G10.9 F21D12.2 F21D5.7 F22G12.3 F26C11.3 F35C5.3 F46A8.3 F46A8.4 F49F1.10
F49F1.11 F49F1.18 gck-1 gfat-1 gfat-2 gla-3 gld-2 gld-3 gspd-1 hel-1 hrpr-1 icd-1 iff-1 ifg-1 ify-1 ints-4 jph-1 K10F12.6 kin-19 knl-2 let-502 let-526 let-754 lgc-46 lin-41
lst-4 mdt-15 mev-1 mfsd-13.2 misc-1 mog-7 mrg-1 mrps-10 mtm-1 mua-3 ned-8 nhr-112 nhr-25 npp-20 npp-7 nspb-1 nspb-2 nspb-3 nspb-4 nspb-5 nssp-34 nuaf-7 nud-1 ocrl-1 oma-1
paa-1 pap-1 pat-10 pat-3 pcn-1 perm-1 pgm-3 plk-1 pod-1 ppk-1 R186.3 R186.8 rab-14 rab-5 rab-7 rad-51 rad-54.L ran-1 rbx-1 rfl-1 rike-1 rmd-1 rme-8 rnp-4 rnp-9
rnr-1 rnr-2 rpl-3 rpl-4 rpn-1 rpn-2 rpn-3 rpn-6.1 rpn-7 sand-1 sca-1 scrm-1 sec-23 sec-61.A skr-1 skr-10 skr-2 skr-7 skr-8 skr-9 sly-1 sna-3 snfc-5 snr-1 snr-6
snx-1 snx-13 snx-17 snx-6 spcs-1 spd-5 spk-1 sqst-5 stim-1 syp-4 syx-5 szy-4 T01C3.11 T02H6.11 T02H6.3 T04A8.7 T05B11.7 tads-1 tat-5 tba-1 tba-2 tba-4 tbg-1 tbx-33 tfg-1
thoc-2 tomm-40 tpst-2 tpxl-1 trpp-3 uba-1 ubc-12 ubq-1 ula-1 ule-1 unc-108 unc-32 vab-1 vab-15 vha-1 vha-10 vha-12 vha-13 vha-17 vha-19 vha-4 vha-9 vps-11 vps-16 vps-18
vps-26 vps-29 vps-33.1 vps-34 vps-39 vps-41 vps-45 vtip-1 W03C9.5 wah-1 xnp-1 xpb-1 xpd-1 Y32G9B.1 Y51A2A.4 Y54F10AR.1 ZC247.1 ZC376.8 ZK686.3
